PPM1E (Homo sapiens): relations recorded in curated interaction databases

PPM1E interacts with ACBD3 (BioGRID) [PMID 35831314]; ARHGEF7 (BioGRID) [PMID 11864573]; BRCA2 (IntAct/BioGRID) [PMID 28514442, 33961781]; COX4I1 (IntAct/BioGRID) [PMID 27880917]; CXCR6 (BioGRID) [PMID 35831314]; DISC1 (IntAct/BioGRID) [PMID 17043677, 31413325]; DNAJA3 (IntAct/BioGRID) [PMID 27880917]; FAM83H (IntAct/BioGRID) [PMID 28514442, 33961781]; GAPDH (HPRD) [PMID 15680915]; HDAC1 (BioGRID) [PMID 35831314]; HLA-C (IntAct/BioGRID) [PMID 27880917]; HSPA12B (BioGRID) [PMID 33961781]; ICMT (IntAct/BioGRID) [PMID 28514442]; KDELR2 (BioGRID) [PMID 33961781]; MAD2L1 (IntAct/BioGRID) [PMID 27880917]; MAPT (IntAct) [PMID 35063084]; NDUFA4 (IntAct/BioGRID) [PMID 27880917]; NDUFAF5 (IntAct/BioGRID) [PMID 26186194, 28514442, 33961781]; NEMF (BioGRID) [PMID 35831314]; NTRK1 (BioGRID) [PMID 25921289]; PRKAA1 (BioGRID) [PMID 20801214]; PRKAA2 (BioGRID) [PMID 20801214]; PRMT2 (IntAct/BioGRID) [PMID 26186194, 28514442, 33961781]; PSME3 (IntAct/BioGRID) [PMID 28514442, 33961781, 35271311]; PSME3IP1 (IntAct/BioGRID) [PMID 28514442, 33961781].
PPM1E interacts with PSMG3 (IntAct/BioGRID) [PMID 28514442, 33961781]; PSMG4 (IntAct/BioGRID) [PMID 28514442, 33961781]; S100P (BioGRID) [PMID 33961781]; SERPINB4 (IntAct/BioGRID) [PMID 28514442, 33961781]; SLC25A5 (IntAct/BioGRID) [PMID 27880917]; SLFN11 (IntAct/BioGRID) [PMID 27880917]; SSR4 (IntAct/BioGRID) [PMID 27880917]; STX17 (IntAct/BioGRID) [PMID 27880917]; TARDBP (IntAct/BioGRID) [PMID 27880917]; TNIK (IntAct/BioGRID) [PMID 17043677, 31413325]; TRIM67 (BioGRID) [PMID 36215168]; TRO (IntAct/BioGRID) [PMID 28514442, 33961781]; UQCRC2 (IntAct/BioGRID) [PMID 27880917].